# OVOL2 (ovo like zinc finger 2) (part 1 of 3)

Organism: Homo sapiens
Source: GTRD 20.06
Method: at least one ChIP-seq meta-cluster of the factor in the promoter, -1000 to +100 bp from the transcription start site

Bound genes (6810):
A2M-AS1, A2ML1, AAAS, AADACP1, AAGAB, AAMDC, AAMP, AASDH, AASS, AATF, ABCA11P, ABCA13, ABCA15P, ABCA17P, ABCA7, ABCB10, ABCC10, ABCC3, ABCC5-AS1, ABCE1, ABCF1, ABCF2, ABCF3, ABCG2, ABHD11,
ABHD12, ABHD14A-ACY1, ABHD14B, ABHD5, ABI1, ABI2, ABL1, ABLIM2, ABT1, ABTB1, AC002310.4, AC002456.1, AC003973.1, AC003991.1, AC004156.1, AC004771.4, AC004803.1, AC004895.1, AC005256.1, AC005280.1, AC005332.1, AC005332.3, AC005342.1, AC005523.1, AC005609.4,
AC005759.1, AC005786.2, AC006238.1, AC007029.1, AC007663.3, AC007881.3, AC007950.2, AC008443.4, AC008622.2, AC008686.1, AC008734.2, AC008738.1, AC008738.2, AC008764.6, AC009054.2, AC009097.2, AC009097.4, AC009108.3, AC009133.2, AC009163.7, AC009309.1, AC009396.1, AC009495.3, AC009812.3, AC009831.1,
AC009961.1, AC010271.2, AC010319.3, AC010327.5, AC010424.3, AC010487.3, AC010504.1, AC010735.2, AC010761.2, AC010761.6, AC010883.1, AC010969.2, AC010976.1, AC010997.5, AC011466.1, AC012313.7, AC012313.9, AC012355.1, AC012358.3, AC012485.1, AC013799.1, AC015795.1, AC015802.4, AC016257.1, AC016405.2,
AC016831.1, AC018511.1, AC018653.1, AC018695.4, AC018766.1, AC018926.2, AC019131.1, AC022098.2, AC022098.4, AC022113.1, AC022201.2, AC022336.2, AC022509.3, AC022613.2, AC022784.3, AC022916.1, AC023509.3, AC023790.2, AC024610.2, AC024651.2, AC025262.1, AC025277.1, AC025766.1, AC026124.2, AC026191.1,
AC026691.1, AC026786.2, AC027031.2, AC027277.2, AC027514.2, AC034102.3, AC044849.1, AC051619.7, AC051619.8, AC053503.5, AC055811.3, AC067930.1, AC068025.1, AC068205.2, AC068473.5, AC068643.1, AC068724.1, AC069148.1, AC069185.1, AC069213.1, AC073133.2, AC073263.2, AC073314.1, AC073389.1, AC073508.3,
AC073657.1, AC073896.4, AC074044.1, AC074212.1, AC074286.1, AC078846.1, AC079305.1, AC079305.3, AC079447.1, AC080013.5, AC083880.1, AC084018.1, AC084018.2, AC087239.1, AC087501.4, AC087855.1, AC090607.5, AC091212.1, AC092941.1, AC092941.2, AC093249.2, AC093512.1, AC093620.1, AC097639.1, AC098850.2,
AC099343.2, AC100778.3, AC100791.2, AC103724.3, AC103853.1, AC103952.1, AC105935.1, AC106053.1, AC108067.1, AC108463.3, AC112220.2, AC114271.1, AC114730.1, AC114803.1, AC116667.1, AC118553.1, AC118755.2, AC119427.1, AC120024.1, AC121757.1, AC124067.4, AC126696.1, AC127002.2, AC128709.1, AC129492.2,
AC131235.3, AC133550.3, AC134043.2, AC134349.1, AC134772.1, AC135048.3, AC135178.4, AC137630.3, AC138058.1, AC138466.1, AC139530.1, AC142472.1, AC144521.1, AC145285.3, AC242426.2, AC242426.3, AC243571.2, AC243585.2, AC245052.1, AC245140.2, ACAA1, ACACA, ACAD10, ACAD8, ACAD9,
ACADM, ACADS, ACADVL, ACAT1, ACAT2, ACHE, ACKR2, ACO2, ACOT11, ACOT13, ACOT8, ACOX1, ACOX3, ACOXL, ACP1, ACP2, ACP6, ACSL4, ACSS1, ACSS2, ACTB, ACTG1, ACTG1P25, ACTL6A, ACTN1,
ACTR10, ACTR1A, ACTR1B, ACTR2, ACTR3C, ACTR5, ACTR8, ACVR2A, ACY1, ACYP1, AD000671.3, ADAM10, ADAM11, ADAM15, ADAM22, ADAM9, ADAMTS15, ADAMTS17, ADAMTS7P4, ADAP1, ADAP2, ADAR, ADAT1, ADAT3, ADCK1,
ADCY6, ADGRA3, ADGRD1, ADGRE2, ADGRE5, ADGRG6, ADGRL2, ADIPOR1, ADIPOR2, ADISSP, ADK, ADNP, ADORA1, ADPRHL1, ADPRS, ADRM1, ADSL, ADSS1, AEBP2, AF129075.2, AF129408.1, AFF1, AFG2A, AFG2B, AFG3L1P,
AFG3L2, AFMID, AFTPH, AGAP2-AS1, AGBL5, AGBL5-AS1, AGK, AGK-DT, AGL, AGO3, AGPAT1, AGPAT2, AGPAT5, AGXT, AHCTF1, AHCYL1, AHCYL2, AHDC1, AHI1, AHI1-DT, AHNAK, AHSA1, AHSA2P, AIMP1, AIMP2,
AIRIM, AK2, AK3, AK6, AK9, AKAP1, AKAP1-DT, AKAP19, AKAP8, AKAP9, AKR1A1, AKR1D1, AKT1S1, AKT2, AKTIP, AL008635.1, AL020996.1, AL020997.2, AL021878.2, AL022157.1, AL022313.2, AL023803.3, AL023881.1, AL031665.2, AL031710.2,
AL034428.1, AL034548.1, AL049780.2, AL049796.1, AL109614.1, AL109976.1, AL117382.2, AL121761.1, AL121790.2, AL122017.1, AL132712.1, AL132857.1, AL136131.3, AL136301.1, AL137802.2, AL137856.1, AL138831.1, AL138831.2, AL138966.2, AL139035.1, AL139424.1, AL157400.5, AL157813.1, AL157888.1, AL157904.1,
AL158152.2, AL161756.1, AL161937.1, AL162171.1, AL162231.2, AL162311.3, AL353604.1, AL353708.1, AL353732.1, AL353801.3, AL354707.1, AL354936.1, AL354956.1, AL355075.2, AL355537.1, AL356019.1, AL356441.1, AL357078.1, AL357314.1, AL357833.1, AL358472.4, AL359232.1, AL359878.1, AL360012.1, AL365436.2,
AL392046.1, AL442128.2, AL445248.1, AL445645.1, AL445685.1, AL449423.1, AL451085.1, AL512303.1, AL512598.1, AL512604.3, AL590648.2, AL590714.1, AL592166.1, AL596094.1, AL627171.1, AL645608.4, AL691403.2, AL731577.2, ALDH18A1, ALDH1A2, ALDH1A3-AS1, ALDH1B1, ALDH2, ALDH3A2, ALDH3B1,
ALDH4A1, ALDH6A1, ALDH7A1, ALDH9A1, ALDOA, ALG1, ALG10, ALG11, ALG13, ALG2, ALG5, ALKBH1, ALKBH2, ALKBH3, ALKBH6, ALKBH7, ALKBH8, ALLC, ALOXE3, ALYREF, AMD1, AMER1, AMN, AMN1, AMPD1,
AMY2B, AMZ2, AMZ2P1, ANAPC10, ANAPC11, ANAPC16, ANAPC2, ANAPC5, ANAPC7, ANG, ANGEL1, ANKFY1, ANKLE2, ANKMY2, ANKRA2, ANKRD10, ANKRD11, ANKRD13C, ANKRD13C-DT, ANKRD17, ANKRD23, ANKRD24, ANKRD26, ANKRD27, ANKRD37,
ANKRD39, ANKRD40, ANKRD46, ANKRD49, ANKRD54, ANKRD9, ANKS1A, ANKS1B, ANKS4B, ANLN, ANO10, ANO6, ANO9, ANP32B, ANP32E, ANTKMT, ANTXR2, ANXA2, ANXA2R, ANXA2R-AS1, ANXA3, ANXA4, ANXA5, ANXA6, AOPEP,
AP000350.5, AP000431.2, AP000553.3, AP000640.1, AP000781.1, AP000936.1, AP001062.1, AP001062.2, AP001062.3, AP001107.3, AP001160.2, AP001178.1, AP001267.1, AP001269.4, AP001363.2, AP001412.1, AP002358.1, AP002433.1, AP005264.1, AP005482.3, AP006621.1, AP1B1, AP1G2, AP1M1, AP1M2,
AP1S1, AP1S3, AP2M1, AP2S1, AP3B1, AP3M1, AP3M2, AP3S1, AP4B1, AP4E1, AP5M1, AP5S1, APAF1, APBA3, APBB2, APBB3, APC, APEH, APEX1, API5, APLF, APMAP, APOL2, APOLD1, APOM,
APPBP2, APPL1, APPL2, APRG1, APTR, APTX, AQP7, AQR, ARAF, ARAP1, ARB2A, AREL1, ARF1, ARF3, ARF6, ARFGAP2, ARFIP2, ARFRP1, ARHGAP1, ARHGAP11B-DT, ARHGAP12, ARHGAP19, ARHGAP19-SLIT1, ARHGAP21, ARHGAP26,
ARHGAP27, ARHGAP31-AS1, ARHGAP40, ARHGAP44, ARHGEF1, ARHGEF10L, ARHGEF17, ARHGEF18, ARHGEF19, ARHGEF2, ARHGEF26-AS1, ARHGEF37, ARHGEF38, ARHGEF39, ARHGEF7, ARHGEF9, ARID1A, ARID2, ARID3B, ARID4A, ARL14EP, ARL15, ARL2, ARL2-SNX15, ARL2BP,
ARL4A, ARL5B, ARL6IP4, ARL8B, ARMC1, ARMC10, ARMC5, ARMC6, ARMC8, ARMC9, ARMCX5, ARMH4, ARNT, ARPC4, ARPC4-TTLL3, ARPC5L, ARPIN, ARPIN-AP3S2, ARPP19, ARPP21, ARRDC1, ARRDC3, ARRDC3-AS1, ARSJ, ART5,
ASAH1, ASAH2B, ASAP3, ASB1, ASB16-AS1, ASB6, ASB7, ASCC1, ASCC2, ASCC3, ASF1B, ASH2L, ASL, ASNS, ASNSD1, ASPH, ASPSCR1, ASTE1, ASXL1, ATAD1, ATAD2, ATAD3A, ATAT1, ATE1, ATF2,
ATF3, ATF5, ATF6B, ATF7, ATF7-NPFF, ATF7IP2, ATG12, ATG14, ATG16L1, ATG16L2, ATG2A, ATG4A, ATG4C, ATG4D, ATG7, ATIC, ATL2, ATN1, ATOX1, ATP10B, ATP11B, ATP11C, ATP13A1, ATP13A4, ATP23,
ATP2B1, ATP2B1-AS1, ATP5F1A, ATP5F1C, ATP5F1D, ATP5IF1, ATP5MC1, ATP5ME, ATP5MG, ATP5MJ, ATP5MK, ATP5PD, ATP5PF, ATP6V0A2, ATP6V0D1, ATP6V0D1-DT, ATP6V0E2, ATP6V0E2-AS1, ATP6V1B2, ATP6V1C1, ATP6V1F, ATP6V1FP2, ATP6V1H, ATP7B, ATP8A1,
ATP8B1, ATP9B, ATPSCKMT, ATR, ATRN, ATXN1, ATXN1L, ATXN2, ATXN2L, ATXN7L1, ATXN7L3, AURKB, AVL9, AVPI1, AZIN1, B2M, B3GALNT2, B3GALT4, B3GALT6, B3GALT9, B3GAT3, B3GNT3, B3GNT5, B4GALT1-AS1, B4GALT3,
B4GALT4, B9D1, BABAM1, BAD, BAG1, BAG5, BAG6, BAK1, BANF2, BATF, BAZ1A-AS1, BAZ1B, BBC3, BBIP1, BBOF1, BBS10, BBS12, BBS2, BBS4, BBS5, BBS7, BBS7-DT, BBS9, BBX, BCAR1,
BCAR3, BCAS2, BCAS3, BCAT1, BCDIN3D-AS1, BCKDHA, BCKDHB, BCL2L11, BCL2L12, BCL2L14, BCL2L2, BCL2L2-PABPN1, BCL3, BCL6, BCL9, BCL9L, BCLAF3, BCO2, BCORL1, BDNF-AS, BECN1, BFSP1, BHLHE40, BHLHE40-AS1, BHLHE41,
BICD1, BICD2, BICDL1, BIN3, BIRC2, BIRC5, BISPR, BIVM, BLCAP, BLOC1S4, BLOC1S5, BLOC1S5-TXNDC5, BLTP1, BLTP2, BLTP3B-DT, BLZF1, BMAL1, BMF, BMP2K, BMS1, BMS1P4, BMS1P4-AGAP5, BNIP2, BNIP3L, BOD1L1,
BORA, BPGM, BPNT1, BRAP, BRAT1, BRCA1, BRCA2, BRD2, BRF1, BRIP1, BRPF1, BRSK2, BRWD1, BRWD3, BSCL2, BST2, BTBD16, BTBD19, BTBD3, BTD, BTG3-AS1, BTK, BTNL12P, BTRC, BUB1B,
BUD13, BUD13-DT, BUD31, BX323046.1, BZW1, BZW2, C10orf95-AS1, C11orf24, C11orf91, C11orf98, C12orf74, C12orf76, C15orf61, C16orf46, C17orf100, C17orf75, C18orf32, C18orf54, C19orf33, C19orf47, C19orf48P, C19orf53, C1orf105, C1orf116, C1orf122,
C1orf198, C1orf210, C1orf220, C1orf226, C1orf35, C1orf50, C1orf56, C1orf74, C20orf144, C20orf96, C22orf23, C22orf46P, C2CD2L, C2CD5, C2orf15, C2orf42, C2orf92, C3, C3orf38, C3orf52, C4orf33, C4orf36, C4orf46, C5orf22, C5orf47,
C5orf63, C6orf120, C6orf132, C6orf52, C6orf62, C6orf89, C7orf25, C8orf76, C9orf72, C9orf78, CA13, CA5BP1, CAAP1, CACFD1, CACNA1A, CACNA2D4, CACNB3, CACNB4, CACTIN, CACTIN-AS1, CACUL1, CADM1, CADPS2, CALCOCO1, CALCOCO2,
CALM2, CALU, CAMK2A, CAMK2N1, CAMLG, CAMSAP1, CAMSAP2, CANT1, CAP1, CAPG, CAPN10, CAPN15, CAPN5, CAPN8, CAPNS1, CAPRIN1, CAPRIN2, CAPS2, CAPZA2, CAPZB, CARD8, CARMIL1, CARNMT1, CARS2, CASC11,
CASC2, CASD1, CASP3, CASP8, CASP9, CAT, CATIP-AS1, CATSPER2P1, CATSPERD, CAV1, CAVIN3, CBFA2T2, CBFB, CBLB, CBR4, CBX1, CBX3, CBX4, CBX5, CBX8, CC2D1B, CCAR2, CCDC102B, CCDC112, CCDC121,
CCDC122, CCDC125, CCDC126, CCDC134, CCDC137, CCDC142, CCDC146, CCDC157, CCDC159, CCDC163, CCDC167, CCDC174, CCDC18, CCDC183, CCDC186, CCDC191, CCDC192, CCDC196, CCDC24, CCDC25, CCDC28A, CCDC28A-AS1, CCDC30, CCDC34, CCDC40,
CCDC51, CCDC59, CCDC6, CCDC66, CCDC7, CCDC82, CCDC83, CCDC85A, CCDC85C, CCDC86, CCDC87, CCDC88A, CCDC88B, CCDC9, CCDC97, CCDC9B, CCHCR1, CCM2, CCNA2, CCNB1, CCND2, CCND3, CCNDBP1, CCNG1, CCNH,
CCNK, CCNT1, CCNT2, CCNYL1, CCPG1, CCS, CCSER1, CCT4, CCT5, CCT6A, CCT6B, CCT7, CCZ1P1, CD101-AS1, CD109, CD109-AS1, CD151, CD44, CD46, CD55, CD58, CD63, CD70, CD82, CD8A,
CDC14B, CDC20B, CDC25A, CDC25C, CDC26, CDC34, CDC37, CDC37L1, CDC37L1-DT, CDC40, CDC42BPG, CDC42EP4, CDC42SE1, CDC45, CDC6, CDC7, CDCA2, CDCA7, CDCA7L, CDCA8, CDH1, CDH13-AS2, CDH17, CDH24, CDH3,
CDH5, CDHR3, CDIPT, CDIPTOSP, CDK11A, CDK11B, CDK12, CDK13, CDK14, CDK16, CDK17, CDK18, CDK2AP2, CDK4, CDK5, CDK5RAP3, CDK8, CDKAL1, CDKN2A, CDKN2AIP, CDKN2B, CDKN2C, CDKN2D, CDKN3, CDON,
CDPF1, CDR2, CDR2-DT, CDR2L, CDV3, CEACAM22P, CEBPB-AS1, CEBPZ, CEBPZOS, CECR2, CECR3, CELSR3, CEMP1, CENPA, CENPBD1P, CENPE, CENPF, CENPK, CENPL, CENPM, CENPN, CENPO, CENPS, CENPS-CORT, CENPT,
CENPU, CEP104, CEP120, CEP170, CEP170B, CEP192, CEP20, CEP250, CEP295, CEP350, CEP44, CEP57, CEP57L1, CEP68, CEP70, CEP78, CEP83, CEP83-DT, CEP85, CEP95, CEPT1, CERS5, CERS6, CERT1, CES4A,
CETN3, CETN3-AS1, CFAP119, CFAP210, CFAP298, CFAP298-TCP10L, CFAP299, CFAP36, CFAP410, CFAP418, CFAP43, CFAP53, CFAP57, CFAP58, CFAP58-DT, CFAP61, CFAP70, CFAP96, CFDP1, CFL1, CFL1P1, CFLAR, CFTR, CGGBP1, CHAC2,
CHCHD1, CHCHD10, CHCHD2, CHCHD4, CHCHD5, CHCHD6, CHCT1, CHD1L, CHD2, CHD8, CHEK1, CHEK2, CHERP, CHFR, CHKB, CHKB-CPT1B, CHLSN, CHM, CHMP1A, CHMP2A, CHMP3, CHMP4A, CHMP4C, CHMP5, CHMP7,
CHN2, CHORDC1, CHP1, CHPF, CHPF2, CHRAC1, CHRNA2, CHRNA5, CHRNA7, CHSY3, CHTOP, CHURC1, CHURC1-FNTB, CIAO1, CIAO3, CIAPIN1, CIB1, CIC, CIDECP1, CIMIP6, CINP, CIP2A, CIPC, CIRBP, CIRBP-AS1,
CIRSR, CISD3, CISH, CKAP5, CKLF, CKMT2-AS1, CKS1B, CKS2, CLASP1, CLASP2, CLASRP, CLBA1, CLCN5, CLDN23, CLDN4, CLDN7, CLDND2, CLEC16A, CLEC4OP, CLECL1P, CLIC4, CLIC5, CLK1, CLK2, CLK4,
CLN6, CLN8, CLN8-AS1, CLNS1A, CLOCK, CLP1, CLPP, CLPX, CLSPN, CLSTN1, CLSTN3, CLTA, CMBL, CMC1, CMC2, CMTR1, CMTR2, CNBD2, CNBP, CNEP1R1, CNGA4, CNIH1, CNKSR3, CNNM2, CNOT1,
CNOT12, CNOT3, CNOT4, CNOT6L, CNOT7, CNOT8, CNPPD1, CNST, CNTD1, CNTLN, CNTN2, CNTN6, CNTRL, CNTROB, COA1, COA3, COA5, COA8, COG2, COG3, COG6, COG8, COIL, COL17A1, COL4A2-AS1,
COL4A3, COL4A4, COLEC11, COMMD1, COMMD10, COMMD2, COMMD4, COMMD5, COMT, COPA, COPB2, COPB2-DT, COPG1, COPS3, COPS4, COPS5, COPS7A, COPS8, COPS8-DT, COPZ1, COQ10B, COQ3, COQ4, COQ5, COQ7,
COQ7-DT, COQ8A, COQ8B, COQ9, CORO1C, COX10, COX10-DT, COX19, COX20, COX4I1, COX6A1, COX6C, COX7C, COX8A, COXFA4, CPAP, CPB2-AS1, CPD, CPEB2, CPEB2-DT, CPLANE1, CPLANE2, CPNE1, CPNE5, CPOX,
CPS1, CPSF1P2, CPSF3, CPSF4, CPSF7, CPT1A, CR2, CRACD, CRACR2B, CRADD, CRAT, CRB3, CREB1, CREB3, CREB3L2, CREB3L4, CREBL2, CREM, CRHR1, CRIPT, CRK, CRNKL1, CROCCP2, CROCCP3, CROT,
CRTC1, CRTC3, CRY1, CRY2, CRYBB2P1, CRYBG1, CRYBG2, CRYZ, CRYZL1, CS, CSAD, CSDE1, CSE1L, CSE1L-DT, CSKMT, CSNK1A1, CSNK1D, CSNK1G3, CSNK2A1, CSNK2A2, CSNK2B, CSPP1, CSRNP2, CSRP2, CSTF2,
CSTF3, CSTF3-DT, CSTPP1, CTB-30L5.1, CTBP1, CTBP2, CTCF, CTDP1, CTDSP2, CTH, CTHRC1, CTLA4, CTNNA1, CTNNA1-AS1, CTNNBIP1, CTNNBL1, CTNND1, CTPS1, CTR9, CTSA, CTSB, CTSC, CTU1, CUEDC2, CUL2,
CUL3, CUL4A, CUL4B, CUL5, CUL7, CWC15, CWC25, CWF19L1, CWF19L2, CXCL2, CXXC1, CYB561D1, CYB5B, CYB5D1, CYBC1, CYC1, CYP1A1, CYP20A1, CYP26B1, CYP27A1, CYP2R1, CYP2S1, CYP2U1, CYP46A1, CYP4F3,
CYP4V2, CYSRT1, CYTH2, CZIB, CZIB-DT, DAB2IP, DAG1, DAGLB, DALRD3, DAPK1, DAPK3, DARS1, DAXX, DAZAP1, DAZAP2, DBF4, DBF4B, DBNDD2, DBP, DBT, DCAF1, DCAF11, DCAF12, DCAF13, DCAF15,
DCAF16, DCAF8, DCAKD, DCBLD2, DCDC1, DCK, DCLRE1B, DCLRE1C, DCP1A, DCP1B, DCP2, DCTN1, DCTN3, DCTN4, DCTN5, DCTPP1, DCUN1D2, DCUN1D3, DCUN1D4, DCXR, DCXR-DT, DDA1, DDB1, DDHD1, DDHD2,
DDIAS, DDIT4, DDIT4-AS1, DDR1, DDX11, DDX11-AS1, DDX18, DDX21, DDX27, DDX31, DDX39A, DDX39B, DDX3X, DDX46, DDX49, DDX5, DDX51, DDX52, DDX55, DDX56, DDX60L, DEAF1, DECR1, DEDD, DELE1,
DENND1B, DENND2D, DENND4A, DENND4C, DENND5A, DENND6B, DENR, DEPDC1, DEPDC1B, DEPDC5, DEPDC7, DERL2, DERL3, DESI1, DET1, DFFA, DFFB, DGAT1, DGCR6L, DGCR8, DGKA, DGKG, DGLUCY, DGUOK, DHCR7,
DHFR2, DHODH, DHPS, DHRS1, DHRS13, DHRS4-AS1, DHRS4L1, DHRS4L2, DHTKD1, DHX15, DHX30, DHX34, DHX35, DHX36, DHX37, DHX40, DHX8, DIABLO, DIAPH1, DIAPH1-AS1, DIMT1, DIP2A, DIP2C-AS1, DIS3L2, DKK1,
DKKL1, DLD, DLG4, DLL1, DLST, DLX1, DLX2, DLX2-DT, DLX6, DMAC2, DMAC2L, DMAP1, DMKN, DMPK, DMTF1, DMTF1-AS1, DMXL1, DMXL2, DNA2, DNAAF10, DNAAF19, DNAAF5, DNAH2, DNAH6, DNAI1,
DNAI7, DNAJA1, DNAJB11, DNAJB13, DNAJB5, DNAJB5-DT, DNAJB6, DNAJB9, DNAJC10, DNAJC18, DNAJC2, DNAJC21, DNAJC24, DNAJC25, DNAJC25-GNG10, DNAJC27, DNAJC27-AS1, DNAJC3, DNAJC3-DT, DNAJC7, DNAJC9-AS1, DNAL1, DNASE1, DNM1L, DNM2,
DNMBP, DNMBP-AS1, DNMT1, DNPEP, DNPEP-AS1, DNTTIP1, DNTTIP2, DOCK10, DOCK8, DOHH, DOK1, DOK4, DOLPP1, DORIP1, DPCD, DPF2, DPF3, DPH3, DPH6, DPH6-DT, DPM1, DPM2, DPP3, DPY19L3, DPY19L3-DT,
DPY30, DPYSL2, DR1, DRAM1, DRAM2, DRC10, DRC4, DRC8, DRC9, DROSHA, DSC2, DSCC1, DSE, DSG1-AS1, DSN1, DST, DSTN, DTD1, DTL, DTWD1, DTX3L, DTYMK, DUSP23, DUSP28, DUSP6,
DUT, DVL2, DYM, DYNC1I2, DYNC1LI1, DYNC2H1, DYNC2I2, DYNLL1, DYNLRB1, DYNLT1, DYRK3, DZANK1, DZIP3, E2F2, E2F5, E2F7, E4F1, EAF2, EARS2, EBAG9, EBLN3P, EBNA1BP2, EBP, ECD, ECH1,
ECI2, ECSIT, ECT2, EDC3, EDEM2, EDF1, EDN1, EED, EEF1A1, EEF1AKMT2, EEF1B2, EEF1D, EEF1G, EEFSEC, EEIG1, EEPD1, EFCAB14, EFCAB5, EFCAB7, EFEMP2, EFHD1, EFL1, EFNA3, EFNA4, EFNA4-EFNA3,
EFNB1, EFNB2, EFTUD2, EGOT, EHBP1, EHBP1L1, EHD1, EHD4, EHF, EHMT1, EHMT2, EI24, EID1, EIF2AK1, EIF2AK3, EIF2AK3-DT, EIF2B1, EIF2B4, EIF2B5, EIF2D, EIF2S2, EIF2S3, EIF3B, EIF3D, EIF3E,
EIF3F, EIF3H, EIF3I, EIF3J, EIF3J-DT, EIF3K, EIF3M, EIF4A1, EIF4A3, EIF4E, EIF4E2, EIF4EBP2, EIF4EBP3, EIF4ENIF1, EIF4G2, EIF4G3, EIF4H, EIF5, EIF5A, EIF6, ELAC2, ELAVL1, ELF1, ELF2, ELFN1-AS1,
ELK4, ELL, ELMOD2, ELMOD3, ELOA, ELOB, ELOC, ELOF1, ELOVL1, ELOVL7, ELP3, ELP4, ELP6, EMC1, EMC1-AS1, EMC3, EMC4, EMC6, EMC7, EMC8, EME2, EML2, EML4, EML6, EMP1,
EMP2, EMSY, ENAH, ENDOD1, ENDOV, ENKUR, ENO1, ENO1-AS1, ENO2, ENPP3, ENSG00000111780, ENSG00000115239, ENSG00000116957, ENSG00000119812, ENSG00000120341, ENSG00000120709, ENSG00000124593, ENSG00000130703, ENSG00000133961, ENSG00000141858, ENSG00000141979, ENSG00000144455, ENSG00000151327, ENSG00000158169, ENSG00000158747,
ENSG00000159239, ENSG00000164053, ENSG00000166104, ENSG00000166272, ENSG00000167774, ENSG00000167807, ENSG00000169093, ENSG00000171570, ENSG00000176933, ENSG00000180385, ENSG00000181135, ENSG00000182621, ENSG00000186184, ENSG00000186301, ENSG00000186448, ENSG00000186854, ENSG00000187534, ENSG00000188002, ENSG00000188185, ENSG00000188223, ENSG00000188365, ENSG00000196605, ENSG00000196826, ENSG00000196951, ENSG00000197099,
ENSG00000197912, ENSG00000203441, ENSG00000203546, ENSG00000204055, ENSG00000204060, ENSG00000205361, ENSG00000205622, ENSG00000206417, ENSG00000206828, ENSG00000212127, ENSG00000213690, ENSG00000213904, ENSG00000214439, ENSG00000214552, ENSG00000215067, ENSG00000215146, ENSG00000215838, ENSG00000216775, ENSG00000217159, ENSG00000222343, ENSG00000223473, ENSG00000223725, ENSG00000223745, ENSG00000223813, ENSG00000223920,
ENSG00000224032, ENSG00000224043, ENSG00000224078, ENSG00000224157, ENSG00000224167, ENSG00000224311, ENSG00000224322, ENSG00000224358, ENSG00000224441, ENSG00000224467, ENSG00000224505, ENSG00000224616, ENSG00000224647, ENSG00000224786, ENSG00000224897, ENSG00000225112, ENSG00000225333, ENSG00000225506, ENSG00000225513, ENSG00000225701, ENSG00000225746, ENSG00000225816, ENSG00000225938, ENSG00000226435, ENSG00000226853,
ENSG00000226856, ENSG00000226860, ENSG00000226864, ENSG00000226977, ENSG00000227036, ENSG00000227540, ENSG00000227543, ENSG00000227590, ENSG00000227775, ENSG00000228015, ENSG00000228050, ENSG00000228074, ENSG00000228175, ENSG00000228274, ENSG00000228293, ENSG00000228358, ENSG00000228624, ENSG00000228737, ENSG00000228801, ENSG00000228903, ENSG00000228976, ENSG00000229388, ENSG00000229401, ENSG00000229473, ENSG00000229539,
ENSG00000229658, ENSG00000229666, ENSG00000229862, ENSG00000229892, ENSG00000229931, ENSG00000229947, ENSG00000229970, ENSG00000230124, ENSG00000230310, ENSG00000230337, ENSG00000230500, ENSG00000230530, ENSG00000230641, ENSG00000230658, ENSG00000230866, ENSG00000230955, ENSG00000231231, ENSG00000231304, ENSG00000231711, ENSG00000231723, ENSG00000231750, ENSG00000231770, ENSG00000231802, ENSG00000231909, ENSG00000231920,
ENSG00000231956, ENSG00000232298, ENSG00000232445, ENSG00000232595, ENSG00000232743, ENSG00000233396, ENSG00000233509, ENSG00000233797, ENSG00000233806, ENSG00000233825, ENSG00000233934, ENSG00000234287, ENSG00000234494, ENSG00000234690, ENSG00000234775, ENSG00000234816, ENSG00000234999, ENSG00000235042, ENSG00000235084, ENSG00000235214, ENSG00000235238, ENSG00000235308, ENSG00000235354, ENSG00000235910, ENSG00000236008,
ENSG00000236269, ENSG00000236514, ENSG00000236617, ENSG00000236643, ENSG00000236677, ENSG00000237021, ENSG00000237054, ENSG00000237276, ENSG00000237301, ENSG00000237557, ENSG00000237753, ENSG00000237854, ENSG00000237945, ENSG00000237982, ENSG00000238058, ENSG00000239523, ENSG00000240524, ENSG00000240790, ENSG00000240875, ENSG00000242242, ENSG00000242387, ENSG00000243766, ENSG00000244086, ENSG00000244167, ENSG00000244239,
ENSG00000244513, ENSG00000244560, ENSG00000245059, ENSG00000245281, ENSG00000245322, ENSG00000245552, ENSG00000245750, ENSG00000245904, ENSG00000245910, ENSG00000246250, ENSG00000246323, ENSG00000246560, ENSG00000246877, ENSG00000247199, ENSG00000247324, ENSG00000247735, ENSG00000248092, ENSG00000248101, ENSG00000248161, ENSG00000248884, ENSG00000248925, ENSG00000248942, ENSG00000249085, ENSG00000249141, ENSG00000249240,
ENSG00000249253, ENSG00000249494, ENSG00000249579, ENSG00000249582, ENSG00000249898, ENSG00000250061, ENSG00000250264, ENSG00000250299, ENSG00000250362, ENSG00000250522, ENSG00000250933, ENSG00000250938, ENSG00000251131, ENSG00000251209, ENSG00000251298, ENSG00000251396, ENSG00000251445, ENSG00000251549, ENSG00000251569, ENSG00000253262, ENSG00000253320, ENSG00000253552, ENSG00000253603, ENSG00000253695, ENSG00000253834,
ENSG00000253917, ENSG00000254635, ENSG00000254692, ENSG00000254735, ENSG00000254791, ENSG00000254854, ENSG00000254860, ENSG00000254929, ENSG00000255139, ENSG00000255145, ENSG00000255182, ENSG00000255198, ENSG00000255254, ENSG00000255326, ENSG00000255432, ENSG00000255439, ENSG00000255508, ENSG00000255513, ENSG00000255517, ENSG00000255568, ENSG00000255663, ENSG00000255835, ENSG00000255921, ENSG00000255992, ENSG00000256100,
ENSG00000256206, ENSG00000256377, ENSG00000256500, ENSG00000256566, ENSG00000256591, ENSG00000256632, ENSG00000256643, ENSG00000256646, ENSG00000256861, ENSG00000257052, ENSG00000257155, ENSG00000257252, ENSG00000257303, ENSG00000257415, ENSG00000257433, ENSG00000257520, ENSG00000257800, ENSG00000258325, ENSG00000258465, ENSG00000258538, ENSG00000258539, ENSG00000258633, ENSG00000258653, ENSG00000258704, ENSG00000258777
